# familial hypobetalipoproteinemia 1

Organism: Homo sapiens
Source: GenCC gene-disease validity submissions

Genes (1):
- APOB (apolipoprotein B): definitive (semidominant, ClinGen) PMID:1527480 PMID:1770316; strong (autosomal recessive, Genomics England PanelApp); strong (autosomal recessive, Labcorp Genetics (formerly Invitae)) PMID:24288038; strong (autosomal dominant, Labcorp Genetics (formerly Invitae)) PMID:17570373 PMID:20032471; 1 more

Identifier: MONDO:0014252
